Disease: spondyloepimetaphyseal dysplasia, Pakistani type
Species: Xenopus laevis
Database: Alliance of Genome Resources disease annotations
Description: A spondyloepimetaphyseal dysplasia that is characterized by short stature, short and bowed lower limbs, mild brachydactyly, kyphoscoliosis, abnormal gait, enlarged knee joints, precocious osteoarthropathy, and normal intelligence.
Identifier: DOID:0050812
Synonyms: BCYM4; brachyolmia type 4 with mild epiphyseal and metaphyseal changes; PAPSS2-RELATED CONDITION; SEMD, Pakistani type; spondylodysplasia and premature pubarche; SPONDYLOEPIMETAPHYSEAL DYSPLASIA, PAPSS2 TYPE
Parent terms: is a autosomal recessive disease; is a spondyloepimetaphyseal dysplasia; is a Growth Disorders; is a Precocious Puberty
Evidence codes: IEA electronic annotation

Associated genes (2):
- papss2.L (3'-phosphoadenosine 5'-phosphosulfate synthase 2 L homeolog): implicated via orthology, IEA based on PAPSS2 (Hsa)
- papss2.S (3'-phosphoadenosine 5'-phosphosulfate synthase 2 S homeolog): implicated via orthology, IEA based on PAPSS2 (Hsa)
